# positive regulation of receptor signaling pathway via JAK-STAT

Organism: Homo sapiens
Source: miEAA, miRPathDB GO Biological process mature

microRNAs (10):
- hsa-let-7c-5p
- hsa-miR-1181
- hsa-miR-125b-5p
- hsa-miR-1277-3p
- hsa-miR-146a-5p
- hsa-miR-221-3p
- hsa-miR-223-3p
- hsa-miR-34a-5p
- hsa-miR-451a
- hsa-miR-503-3p
